Organism: Macaca mulatta
Source: Gene Ontology annotations
Aspect: biological process
Evidence codes: IEA electronic annotation

Genes annotated directly: involved in, IEA (4):
- EPG5 (ectopic P-granules 5 autophagy tethering factor)
- SLC25A32 (solute carrier family 25 member 32)
- SLC25A33 (solute carrier family 25 member 33)
- SLC25A36 (solute carrier family 25 member 36)

Further genes annotated to more specific terms (34):
- ABCC1 (ATP binding cassette subfamily C member 1)
- ABCC11 (ATP binding cassette subfamily C member 11)
- ABCC4 (ATP binding cassette subfamily C member 4)
- ABCC5 (ATP binding cassette subfamily C member 5)
- ABCC6 (ATP binding cassette subfamily C member 6)
- ANKH
- CALHM1 (calcium homeostasis modulator 1)
- CALHM2 (calcium homeostasis modulator family member 2)
- CALHM3 (calcium homeostasis modulator 3)
- LOC695041
- LOC719811 (ADP/ATP translocase 3)
- LRRC8A (leucine rich repeat containing 8 VRAC subunit A)
- LRRC8B (leucine rich repeat containing 8 VRAC subunit B)
- LRRC8C (leucine rich repeat containing 8 VRAC subunit C)
- LRRC8E (leucine rich repeat containing 8 VRAC subunit E)
- PANX1 (pannexin 1)
- SLC17A9 (solute carrier family 17 member 9)
- SLC19A1 (solute carrier family 19 member 1)
- SLC25A17 (solute carrier family 25 member 17)
- SLC25A23 (solute carrier family 25 member 23)
- SLC25A24 (solute carrier family 25 member 24)
- SLC25A25 (solute carrier family 25 member 25)
- SLC25A31 (solute carrier family 25 member 31)
- SLC25A4 (solute carrier family 25 member 4)
- SLC25A41 (solute carrier family 25 member 41)
- SLC25A42 (solute carrier family 25 member 42)
- SLC25A43 (solute carrier family 25 member 43)
- SLC25A5 (solute carrier family 25 member 5)
- SLC25A51 (solute carrier family 25 member 51)
- SLC25A52 (solute carrier family 25 member 52)
- SLC25A53 (solute carrier family 25 member 53)
- SLC35B2 (solute carrier family 35 member B2)
- SLC35B3 (solute carrier family 35 member B3)
- SLC46A2 (solute carrier family 46 member 2)

GO term: nucleotide transport
The directed movement of a nucleotide, any compound consisting of a nucleoside that is esterified with (ortho)phosphate, into, out of or within a cell.
Identifier: GO:0006862
Parent terms: is a organophosphate ester transport; is a nucleobase-containing compound transport
Child terms with annotated genes: pyrimidine nucleotide transport (2); purine nucleotide transport (33); FAD transport (2); cyclic nucleotide transport (9); nucleotide transmembrane transport (22)
